microRNA set: GLTSCR2
Species: Homo sapiens
Database: miEAA, NPInter precursor

microRNAs (3):
hsa-mir-24-1, hsa-mir-421, hsa-mir-6766
